MOLT13
Homo sapiens, Harmonizome dataset CCLE Cell Line Gene CNV Profiles

Human T cell leukemia cell line; established from the bone marrow of a 2-year-old girl with T-ALL (T cell acute lymphoblastic leukemia, FAB L2) at relapse in 1983. (BRENDA Tissue and Enzyme Source Ontology, BTO_0004171)

Set type: cell line
Association: gene-cell line associations by copy number variation of gene across cell lines
Measurement: copy number variation by microarray

High copy number (10):
- ORM1 (orosomucoid 1)
- HGC6.3 (uncharacterized LOC100128124)
- FRMD1 (FERM domain containing 1)
- AFDN (afadin, adherens junction formation factor)
- KIF25 (kinesin family member 25)
- KIR2DL3 (killer cell immunoglobulin like receptor, two Ig domains and long cytoplasmic tail 3)
- RBFOX1 (RNA binding fox-1 homolog 1)
- SESTD1 (SEC14 and spectrin domain containing 1)
- LINC00869 (long independently transcribed non-coding RNA 869)
- H2BC18 (H2B clustered histone 18)

Low copy number (47):
- SIX3 (SIX homeobox 3)
- SIX2 (SIX homeobox 2)
- PPM1B (protein phosphatase, Mg2+/Mn2+ dependent 1B)
- SLC3A1 (solute carrier family 3 member 1)
- LHCGR (luteinizing hormone/choriogonadotropin receptor)
- STPG4 (sperm-tail PG-rich repeat containing 4)
- CALM2 (calmodulin 2)
- STON1 (stonin 1)
- FOXN2 (forkhead box N2)
- PPP1R21 (protein phosphatase 1 regulatory subunit 21)
- LINC01121 (long independently transcribed non-coding RNA 1121)
- PREPL (prolyl endopeptidase like)
- TMEM247 (transmembrane protein 247)
- LINC01119 (long independently transcribed non-coding RNA 1119)
- CRIPT (CXXC repeat containing interactor of PDZ3 domain)
- PIGF (phosphatidylinositol glycan anchor biosynthesis class F)
- RHOQ (ras homolog family member Q)
- ATP6V1E2 (ATPase H+ transporting V1 subunit E2)
- LINC01118 (long independently transcribed non-coding RNA 1118)
- MCFD2 (multiple coagulation factor deficiency 2, ER cargo receptor complex subunit)
- PGA4 (pepsinogen A4)
- PGA3 (pepsinogen A3)
- MIR559 (microRNA 559)
- EPCAM (epithelial cell adhesion molecule)
- MSH6 (mutS homolog 6)
- FBXO11 (F-box protein 11)
- MIR548AD (microRNA 548ad)
- RNF111 (ring finger protein 111)
- SOCS5 (suppressor of cytokine signaling 5)
- EDA2R (ectodysplasin A2 receptor)
- KCNK12 (potassium two pore domain channel subfamily K member 12)
- SRBD1 (S1 RNA binding domain 1)
- TTC7A (tetratricopeptide repeat domain 7A)
- ADAM12 (ADAM metallopeptidase domain 12)
- MSH2 (mutS homolog 2)
- FSHR (follicle stimulating hormone receptor)
- EPAS1 (endothelial PAS domain protein 1)
- GTF2A1L (general transcription factor IIA subunit 1 like)
- STON1-GTF2A1L (STON1-GTF2A1L readthrough)
- CAMKMT (calmodulin-lysine N-methyltransferase)
- EML4 (EMAP like 4)
- KIAA1671 (KIAA1671)
- LINGO2 (leucine rich repeat and Ig domain containing 2)
- RPL23AP7 (ribosomal protein L23a pseudogene 7)
- SMARCA2 (SWI/SNF related BAF chromatin remodeling complex subunit ATPase 2)
- RPTOR (regulatory associated protein of MTOR complex 1)
- PRKCE (protein kinase C epsilon)
